PMC8967035-pone.0262378.s009.xlsx-CPI1612 5 nM up-MCF7
Homo sapiens, Enrichr library Rummagene signatures

Study: PMC8967035
Set type: gene sets mined from supplementary tables of open-access papers
Resource: https://rummagene.com/

Labelled up (32):
DENND2C, PGBD2, ZNF45, ULBP1, ARG2, FAM169A, MAP2K6, AMACR, GDF15, EID2B, FZD9, ASAH2, GPX8, ARMCX5-GPRASP2, TRIM68, DYRK3, SGCB, KBTBD11, ULBP3, EOMES, ZNF287, HSPA2, CSPG5, ULBP2, POLR2M,
CYP2U1, GPRASP2, GATA4, GPAM, EOGT, STAMBPL1, PGBD1
